# GO0030170 pyridoxal phosphate binding

Organism: Homo sapiens
Source: miEAA, miRWalk GO mature

microRNAs (53):
- hsa-miR-193b-3p
- hsa-miR-24-3p
- hsa-miR-615-3p
- hsa-miR-222-3p
- hsa-miR-99b-5p
- hsa-miR-215-5p
- hsa-miR-124-3p
- hsa-miR-940
- hsa-miR-106b-3p
- hsa-miR-149-5p
- hsa-let-7a-5p
- hsa-miR-125b-5p
- hsa-miR-375-3p
- hsa-miR-340-5p
- hsa-miR-186-5p
- hsa-miR-335-5p
- hsa-miR-760
- hsa-miR-1260b
- hsa-miR-342-3p
- hsa-miR-324-5p
- hsa-miR-16-5p
- hsa-miR-7-5p
- hsa-miR-21-5p
- hsa-miR-10a-5p
- hsa-miR-504-5p
- hsa-miR-423-3p
- hsa-miR-93-5p
- hsa-let-7b-5p
- hsa-miR-93-3p
- hsa-miR-100-5p
- hsa-miR-1-3p
- hsa-miR-34a-5p
- hsa-miR-96-5p
- hsa-miR-1909-5p
- hsa-miR-744-5p
- hsa-miR-27a-3p
- hsa-miR-103a-3p
- hsa-miR-26b-5p
- hsa-miR-181a-5p
- hsa-miR-132-3p
- hsa-miR-17-3p
- hsa-miR-20a-5p
- hsa-miR-769-5p
- hsa-miR-155-5p
- hsa-miR-484
- hsa-miR-92a-3p
- hsa-miR-196a-5p
- hsa-miR-122-5p
- hsa-miR-192-5p
- hsa-miR-374b-5p
- hsa-miR-320a-3p
- hsa-miR-652-3p
- hsa-miR-1226-3p
